# GO0015184 l cystine transmembrane transporter activity

Organism: Homo sapiens
Source: miEAA, miRWalk GO mature

microRNAs (9):
hsa-miR-215-5p, hsa-let-7b-5p, hsa-miR-615-3p, hsa-miR-335-5p, hsa-miR-124-3p, hsa-miR-320a-3p, hsa-miR-192-5p, hsa-miR-484, hsa-miR-26b-5p
